Cell type: Cycling epithelial cell, Skin, Extra-Mammary Paget’s Disease
Species: Homo sapiens
Database: CellMarker 2.0
Papers: The Msi1-mTOR pathway drives the pathogenesis of mammary and extramammary Paget's disease. Cell research 2020 (PMID 32457396)
Tissue: Skin
Condition: Extra-Mammary Paget’s Disease

Marker genes (1):
- MKI67 (marker of proliferation Ki-67): experiment (PMID 32457396)
